Organism: Mus musculus
Source: miEAA, GO Annotations mature

microRNAs (5):
mmu-miR-497a-5p, mmu-miR-195a-5p, mmu-miR-15b-5p, mmu-miR-15a-3p, mmu-miR-16-5p

microRNA set: negative regulation of mitotic cell cycle (GO:0045930)
